Organism: Xenopus laevis
Source: Gene Ontology annotations
Aspect: biological process
Evidence codes: IEA electronic annotation; ISS sequence or structural similarity

Genes annotated directly (3):
- plaa.S (phospholipase A2-activating protein S homeolog): acts upstream of or within, ISS
- ubap1.L (ubiquitin associated protein 1 L homeolog): acts upstream of or within, IEA
- ubap1.S (ubiquitin associated protein 1 S homeolog): acts upstream of or within, IEA

GO term: ubiquitin-dependent protein catabolic process via the multivesicular body sorting pathway
The chemical reactions and pathways resulting in the breakdown of a protein or peptide covalently tagged with ubiquitin, via the multivesicular body (MVB) sorting pathway; ubiquitin-tagged proteins are sorted into MVBs, and delivered to a lysosome/vacuole for degradation.
Identifier: GO:0043162
Synonyms: ubiquitin-dependent protein breakdown via the multivesicular body pathway; ubiquitin-dependent protein catabolic process via the MVB pathway; ubiquitin-dependent protein catabolism via the MVB pathway; ubiquitin-dependent protein degradation via the multivesicular body pathway
Parent terms: is a ubiquitin-dependent protein catabolic process
